Organism: Homo sapiens
Source: ChEA3 tissue library, other lower GI
Content: genes co-expressed with the factor in samples of this tissue

Co-expressed genes (300):
NAP1L1, JAZF1, GASK1B, PLPPR4, DPY19L1, P2RY14, NHS, UBE2Q2, RNF146, MTPN, CBLN4, UBE2FP3, MSANTD3-TMEFF1, EDNRA, ARMCX3, NIPSNAP3B, TMEFF1, GOPC, ELOVL4, PGRMC1, TMEM263, RANP4, ZRANB2, PJVK, RP11-797H7.1,
CDCA7, YAP1, GCSH, DTWD1, MEX3B, ANKRD29, RP11-686D22.3, PCNP, HNRNPA2B1, GPM6B, DCPH1, RP11-611L7.2, RAB6C-AS1, FBXL21P, RP11-562I5.1, BIVM, SRSF6, PCDH19, RP11-390G14.1, PABPC5, AADAT, SEC63, WASF1, RP11-478C6.6, SLC39A6,
SUPT7L, MATN3, RUMY4, ERLEC1P1, SMIM17, SCML2P2, NBEAP3, ZNF726, BMI1, SPIN3, IFT80, PCDHB4, TMEM26, TSLIG3B, RAB6C, CBX1, AC136352.3, DSCC1, MYBL1, BBS10, RP11-242D8.2, MSTN, RUMY2, CATSPERE, RP11-724O16.1,
HNRNPA3, RP11-562I5.2, TMEM132B, CTD-2623N2.3, RBBP4, ZNF849P, FANCL, VWC2, TMED10, RUMY3, TAS2R10, DPY19L2, RP11-173M1.5, CYCSP34, HNRNPH1, PRTFDC1, SPIN4, AC073415.2, GOLGA8CP, ARL15, RP11-255H23.5, FOXD4L5, DPY19L2P1, NUDT10, RP11-517P14.7,
TMEM200A, ASNSP3, RP11-258C19.4, PARPBP, QKI, CTD-2542C24.14, SYCP2, RP11-379B18.1, CT55, PTGES3, JRKL, TMEM167A, TCAF1, TRIM60P18, TLCD4-RWDD3, BNIP3P17, SCML1, ZNF729, HNRNPD, CNTNAP3P1, NFYB, ZFP69, CBFB, RSL24D1P11, RP11-458F8.1,
PCDHA3, RP3-468K18.6, RCN1, UBLCP1, FGF8, C18orf54, SGPP1, TCERG1, ELOVL5, TRA2A, MBLAC2, ZFP2, DPY19L2P4, DBX2, CGGBP1, RP11-266L9.3, ZNF404, HNRNPH3, RAB18, FAM199X, RP11-210N13.1, RP11-382D8.3, HNRNPK, LUC7L2, C4orf46,
HMGN1, TAF7L, MICU3, TMED10P2, OR10AE1P, SMARCA1, HMGB1, NUDT21, DCD, RFXAP, LAPTM4A, WT1, MZT1, ZNF117, ZNF781, RERGL, MORF4L1, NUF2, ZNF285BP, CBLL1, FAM13B, TIAL1, TTC14, HDHD2, VPS26A,
ARHGAP20, RP11-326C3.16, RAD23B, NAP1L3, RP13-210D15.8, CTD-2561J22.2, OSTCP1, AK3P2, MOXD1, HDAC2, ZNF878, RP1-7G5.5, ANP32E, TSLIG3A, AP1S2, RP11-3B12.4, SYNCRIP, AC007204.3, LONRF1, YWHAZP4, CTD-2331H12.5, NEMP1, RP11-606M12.1, CYYR1, SFPQ,
RP11-814E24.3, SYPL1, CTC-471J1.10, TICAM2, LMO4, TEX30, TAF1A, SRSF10, RP11-420K14.3, ZFP69B, TIA1, ZNF516, PABPC4L, TARDBP, BNIP3P15, C21orf91, RP11-397J20.1, EPHA5, SLC25A36, LSAMP, GTF2A1, ZBTB26, NXT2, B3GALNT1, AC069282.6,
ERVFRD-3, RP11-1365D11.1, TBC1D4, PABIR2, SLC66A3, OOSP1P2, EPM2AIP1, PPP2R2C, KLKP1, RP11-678L1.1, SLC22A16, BRMS1L, H2BW2, NOXRED1, BMS1P16, DENR, GOLT1B, SET, FXR1, L3MBTL3, GOLGA8J, LZTFL1, CD24, HTR1F, NR2C1,
ORMDL1, VN1R81P, BNIP3P18, RP11-454L9.2, FGFR1OP2, CCDC82, RP11-478C6.5, RP11-167N4.4, ZNF732, RIMOC1, AC026369.1, MAGEE1, MTX3, SPIN1, ZNF816-ZNF321P, ARL5AP3, ZBTB6, VN1R83P, ZNF449, LANCL1, KCTD8, ST6GAL2, CTD-2299I21.1, EIF3EP1, ZNF10,
TDRP, PSIP1, TMEM123, PDC, ATG4C, RP11-521C10.1, PHF6, RMI1, NDUFAF4P3, UBA3, ATP6AP2, ZNF833P, SELENOF, POLR2KP1, SPATA2P1, AASDHPPT, BCAS2, ZNF182, TIGD7, HNRNPA1L2, AGGF1P3, ZNF146, WDR35, AGGF1P2, CCDC14

Transcription factor: HOXA9 (homeobox A9)
